# Schwalie et al.Nature.P3, Adipose tissue

Organism: Mus musculus
Source: CellMarker 2.0
Tissue: Adipose tissue
Condition: normal

Marker genes (200):
- Abcc9: single-cell sequencing (PMID 29925944)
- Abcg1: single-cell sequencing (PMID 29925944)
- Abi3bp: single-cell sequencing (PMID 29925944)
- Adamtsl3: single-cell sequencing (PMID 29925944)
- Adamtsl5: single-cell sequencing (PMID 29925944)
- Adcyap1r1: single-cell sequencing (PMID 29925944)
- Add3: single-cell sequencing (PMID 29925944)
- Adh1: single-cell sequencing (PMID 29925944)
- Ahnak: single-cell sequencing (PMID 29925944)
- Akap13: single-cell sequencing (PMID 29925944)
- Alpl: single-cell sequencing (PMID 29925944)
- Ampd3: single-cell sequencing (PMID 29925944)
- Ank2 (ankyrin 2, brain): single-cell sequencing (PMID 29925944)
- Aox1: single-cell sequencing (PMID 29925944)
- Apod (apolipoprotein D): single-cell sequencing (PMID 29925944)
- Apoe: single-cell sequencing (PMID 29925944)
- Arap1: single-cell sequencing (PMID 29925944)
- Arhgap44: single-cell sequencing (PMID 29925944)
- Arhgdib (Rho, GDP dissociation inhibitor beta): single-cell sequencing (PMID 29925944)
- Arl8b: single-cell sequencing (PMID 29925944)
- Armh4: reported as 3632451O06Rik; single-cell sequencing (PMID 29925944)
- Arrb1: single-cell sequencing (PMID 29925944)
- Atp1a2: single-cell sequencing (PMID 29925944)
- Bace1: single-cell sequencing (PMID 29925944)
- Bace2 (beta-site APP-cleaving enzyme 2): single-cell sequencing (PMID 29925944)
- Bgn: single-cell sequencing (PMID 29925944)
- C2: single-cell sequencing (PMID 29925944)
- C7: single-cell sequencing (PMID 29925944)
- Cav1: single-cell sequencing (PMID 29925944)
- Cav2: single-cell sequencing (PMID 29925944)
- Ccbe1: single-cell sequencing (PMID 29925944)
- Ccdc152: single-cell sequencing (PMID 29925944)
- Cd302: single-cell sequencing (PMID 29925944)
- Cd9: single-cell sequencing (PMID 29925944)
- Cdc42bpa: single-cell sequencing (PMID 29925944)
- Cdh13: single-cell sequencing (PMID 29925944)
- Cfh: single-cell sequencing (PMID 29925944)
- Cgnl1: single-cell sequencing (PMID 29925944)
- Chd8: single-cell sequencing (PMID 29925944)
- Chrdl1: single-cell sequencing (PMID 29925944)
- Clec11a: single-cell sequencing (PMID 29925944)
- Cltb: single-cell sequencing (PMID 29925944)
- Clu: single-cell sequencing (PMID 29925944)
- Coxfa4l2: single-cell sequencing (PMID 29925944)
- Cp: single-cell sequencing (PMID 29925944)
- Cpe: single-cell sequencing (PMID 29925944)
- Cpxm2: single-cell sequencing (PMID 29925944)
- Cpz: single-cell sequencing (PMID 29925944)
- Crispld2: single-cell sequencing (PMID 29925944)
- Cryab: single-cell sequencing (PMID 29925944)
- Cst3: single-cell sequencing (PMID 29925944)
- Ctsl: single-cell sequencing (PMID 29925944)
- Cttnbp2: single-cell sequencing (PMID 29925944)
- Cxcl12: single-cell sequencing (PMID 29925944)
- Cxcl16: single-cell sequencing (PMID 29925944)
- Cygb (cytoglobin): single-cell sequencing (PMID 29925944)
- Dapk1: single-cell sequencing (PMID 29925944)
- Dcn: single-cell sequencing (PMID 29925944)
- Deptor: single-cell sequencing (PMID 29925944)
- Dkk3: single-cell sequencing (PMID 29925944)
- Dock9: single-cell sequencing (PMID 29925944)
- Dtx4: single-cell sequencing (PMID 29925944)
- Ecm1: single-cell sequencing (PMID 29925944)
- Ecm2: single-cell sequencing (PMID 29925944)
- Egflam: single-cell sequencing (PMID 29925944)
- Emp2: single-cell sequencing (PMID 29925944)
- Enpp5 (ectonucleotide pyrophosphatase/phosphodiesterase 5): single-cell sequencing (PMID 29925944)
- Entpd2: single-cell sequencing (PMID 29925944)
- Epha3: single-cell sequencing (PMID 29925944)
- Ephb2: single-cell sequencing (PMID 29925944)
- F3: single-cell sequencing (PMID 29925944)
- Fam50a: single-cell sequencing (PMID 29925944)
- Fbln1: single-cell sequencing (PMID 29925944)
- Fbxo11: single-cell sequencing (PMID 29925944)
- Fgd5 (FYVE, RhoGEF and PH domain containing 5): single-cell sequencing (PMID 29925944)
- Fgf7: single-cell sequencing (PMID 29925944)
- Fgl2: single-cell sequencing (PMID 29925944)
- Fmo2: single-cell sequencing (PMID 29925944)
- Fnbp1: single-cell sequencing (PMID 29925944)
- Fth1: single-cell sequencing (PMID 29925944)
- Fth1-ps: reported as Gm6977; single-cell sequencing (PMID 29925944)
- Fuca1: single-cell sequencing (PMID 29925944)
- G0s2: single-cell sequencing (PMID 29925944)
- Gabra3 (gamma-aminobutyric acid type A receptor subunit alpha 3): single-cell sequencing (PMID 29925944)
- Galnt15: single-cell sequencing (PMID 29925944)
- Garre1: reported as 4931406P16Rik; single-cell sequencing (PMID 29925944)
- Gas6: single-cell sequencing (PMID 29925944)
- Gcc1: single-cell sequencing (PMID 29925944)
- Gdf10: single-cell sequencing (PMID 29925944)
- Ghr: single-cell sequencing (PMID 29925944)
- Gli1: single-cell sequencing (PMID 29925944)
- Gm21917: single-cell sequencing (PMID 29925944)
- Gm2a: single-cell sequencing (PMID 29925944)
- Gm36535: reported as Gm42487; single-cell sequencing (PMID 29925944)
- Gpc3: single-cell sequencing (PMID 29925944)
- Gpnmb (glycoprotein (transmembrane) nmb): single-cell sequencing (PMID 29925944)
- Grem2: single-cell sequencing (PMID 29925944)
- Gsn: single-cell sequencing (PMID 29925944)
- H2-T23: single-cell sequencing (PMID 29925944)
- Hgf: single-cell sequencing (PMID 29925944)
- Hhip: single-cell sequencing (PMID 29925944)
- Icosl: single-cell sequencing (PMID 29925944)
- Ifitm1: single-cell sequencing (PMID 29925944)
- Igf1: single-cell sequencing (PMID 29925944)
- Igfbp7 (insulin-like growth factor binding protein 7): single-cell sequencing (PMID 29925944)
- Igsf3: single-cell sequencing (PMID 29925944)
- Ikbip: single-cell sequencing (PMID 29925944)
- Il6st: single-cell sequencing (PMID 29925944)
- Inmt: single-cell sequencing (PMID 29925944)
- Itgbl1: single-cell sequencing (PMID 29925944)
- Itpr1: single-cell sequencing (PMID 29925944)
- Kcnt2: single-cell sequencing (PMID 29925944)
- Kctd12: single-cell sequencing (PMID 29925944)
- Kitl: single-cell sequencing (PMID 29925944)
- Lamb2: single-cell sequencing (PMID 29925944)
- Lgals8: single-cell sequencing (PMID 29925944)
- Litaf: single-cell sequencing (PMID 29925944)
- Lmo7: single-cell sequencing (PMID 29925944)
- Lrrc58: single-cell sequencing (PMID 29925944)
- Ltbp4: single-cell sequencing (PMID 29925944)
- Lum: single-cell sequencing (PMID 29925944)
- Mamdc2: single-cell sequencing (PMID 29925944)
- Med16: single-cell sequencing (PMID 29925944)
- Meox2: single-cell sequencing (PMID 29925944)
- Mfap1a: single-cell sequencing (PMID 29925944)
- Mgp: single-cell sequencing (PMID 29925944)
- Mn1: single-cell sequencing (PMID 29925944)
- Mpp1: single-cell sequencing (PMID 29925944)
- Ms4a4d: single-cell sequencing (PMID 29925944)
- Ndrg2: single-cell sequencing (PMID 29925944)
- Ndufb6: single-cell sequencing (PMID 29925944)
- Nfib: single-cell sequencing (PMID 29925944)
- Nmb: single-cell sequencing (PMID 29925944)
- Nr1d1: single-cell sequencing (PMID 29925944)
- Nr2f2: single-cell sequencing (PMID 29925944)
- Nrp1: single-cell sequencing (PMID 29925944)
- Ntn1: single-cell sequencing (PMID 29925944)
- Nucb2: single-cell sequencing (PMID 29925944)
- Oat: single-cell sequencing (PMID 29925944)
- Olfml1: single-cell sequencing (PMID 29925944)
- Olfml2b: single-cell sequencing (PMID 29925944)
- Olfml3: single-cell sequencing (PMID 29925944)
- Osr1: single-cell sequencing (PMID 29925944)
- Pard3b: single-cell sequencing (PMID 29925944)
- Pde5a: single-cell sequencing (PMID 29925944)
- Pdgfrl: single-cell sequencing (PMID 29925944)
- Pid1: single-cell sequencing (PMID 29925944)
- Pltp: single-cell sequencing (PMID 29925944)
- Pmm1: single-cell sequencing (PMID 29925944)
- Podn: single-cell sequencing (PMID 29925944)
- Prickle1: single-cell sequencing (PMID 29925944)
- Prnp: single-cell sequencing (PMID 29925944)
- Psmd2: single-cell sequencing (PMID 29925944)
- Ptch2: single-cell sequencing (PMID 29925944)
- Rab34: single-cell sequencing (PMID 29925944)
- Ralgps2: single-cell sequencing (PMID 29925944)
- Rbp1: single-cell sequencing (PMID 29925944)
- Rce1: single-cell sequencing (PMID 29925944)
- Rspo1: single-cell sequencing (PMID 29925944)
- S100b: single-cell sequencing (PMID 29925944)
- Scarf2: single-cell sequencing (PMID 29925944)
- Selenop: reported as Sepp1; single-cell sequencing (PMID 29925944)
- Sema3d: single-cell sequencing (PMID 29925944)
- Serpina3n: single-cell sequencing (PMID 29925944)
- Serpinf1: single-cell sequencing (PMID 29925944)
- Serping1: single-cell sequencing (PMID 29925944)
- Sgcb: single-cell sequencing (PMID 29925944)
- Slc41a1: single-cell sequencing (PMID 29925944)
- Slc48a1: single-cell sequencing (PMID 29925944)
- Slco2b1: single-cell sequencing (PMID 29925944)
- Smoc2: single-cell sequencing (PMID 29925944)
- Sms: single-cell sequencing (PMID 29925944)
- Smtn: single-cell sequencing (PMID 29925944)
- Snord13: single-cell sequencing (PMID 29925944)
- Sord (sorbitol dehydrogenase): single-cell sequencing (PMID 29925944)
- Spock2: single-cell sequencing (PMID 29925944)
- Stard13: single-cell sequencing (PMID 29925944)
- Steap4: single-cell sequencing (PMID 29925944)
- Susd2: single-cell sequencing (PMID 29925944)
- Svep1: single-cell sequencing (PMID 29925944)
- Tent5c (terminal nucleotidyltransferase 5C): reported as Fam46c; single-cell sequencing (PMID 29925944)
- Tgfb3: single-cell sequencing (PMID 29925944)
- Tgfbi: single-cell sequencing (PMID 29925944)
- Timp1: single-cell sequencing (PMID 29925944)
- Tmem204: single-cell sequencing (PMID 29925944)
- Tmod3: single-cell sequencing (PMID 29925944)
- Tmtc1: single-cell sequencing (PMID 29925944)
- Tnfsf13b (tumor necrosis factor (ligand) superfamily, member 13b): single-cell sequencing (PMID 29925944)
- Tpbgl: single-cell sequencing (PMID 29925944)
- Tpp1: single-cell sequencing (PMID 29925944)
- Tspan11: single-cell sequencing (PMID 29925944)
- Tspan18: single-cell sequencing (PMID 29925944)
- Ubl3: single-cell sequencing (PMID 29925944)
- Usp22: single-cell sequencing (PMID 29925944)
- Vit: single-cell sequencing (PMID 29925944)
- Vps53: single-cell sequencing (PMID 29925944)
- Wfdc1 (WAP four-disulfide core domain 1): single-cell sequencing (PMID 29925944)
- Wnt5a: single-cell sequencing (PMID 29925944)
- Zmpste24: single-cell sequencing (PMID 29925944)
- Znrf3: single-cell sequencing (PMID 29925944)

Papers: A stromal cell population that inhibits adipogenesis in mammalian fat depots. Nature 2018 (PMID 29925944)
